Slc36a4
Mus musculus, miEAA, miRTarBase mature

microRNAs (2):
mmu-miR-136-5p mmu-miR-30e-5p
